# Phenylalanine and tyrosine metabolism

Organism: Rattus norvegicus
Source: Reactome, Enrichment Map gene sets
Note: members projected from human orthologs

Genes (11):
- Asrgl1 (asparaginase and isoaspartyl peptidase 1)
- Fah (fumarylacetoacetate hydrolase)
- Gstz1 (glutathione S-transferase zeta 1)
- Hgd (homogentisate 1, 2-dioxygenase)
- Hpd (4-hydroxyphenylpyruvate dioxygenase)
- Il4i1 (interleukin 4 induced 1)
- Kyat1 (kynurenine aminotransferase 1)
- Pah (phenylalanine hydroxylase)
- Pcbd1 (pterin-4 alpha-carbinolamine dehydratase 1)
- Qdpr (quinoid dihydropteridine reductase)
- Tat (tyrosine aminotransferase)

Identifier: R-RNO-8963691.1
